Compound: PD230924
Species: Homo sapiens
Database: Probes & Drugs

Targets (13):
- FFP: biochemical pActivity 4.25
- MIF (macrophage migration inhibitory factor): biochemical pActivity 4.24
- SMN1 (survival of motor neuron 1, telomeric): biochemical pActivity 4.6
- ALDH1A1 (aldehyde dehydrogenase 1 family member A1): biochemical pActivity 4.55
- RAB9A (RAB9A, member RAS oncogene family): biochemical pActivity 5.5
- TGR: biochemical pActivity 4.35
- MAPT (microtubule associated protein tau): biochemical pActivity 4.75
- RORC (RAR related orphan receptor C): biochemical pActivity 6.1
- PHKA2 (phosphorylase kinase regulatory subunit alpha 2): biochemical pActivity 4.9
- SKN-1: biochemical pActivity 4.51
- NPC1 (NPC intracellular cholesterol transporter 1): biochemical pActivity 5.4
- L3MBTL1 (L3MBTL histone methyl-lysine binding protein 1): biochemical pActivity 4.75
- POLB (DNA polymerase beta): biochemical pActivity 4.35
